Organism: Homo sapiens
Source: Enrichr library COVID-19 Related Gene Sets 2021
Set type: gene sets from coronavirus studies: infection signatures, host interactors and screen hits
Resource: https://maayanlab.cloud/covid19/

Genes (440):
GCLM, SAMD12, SLC28A3, SLC35A3, FECH, S100P, ZNF22, PRDX6, ATP6V0E1, SLC48A1, ASNS, ADM2, RBCK1, KIT, UBL3, CHMP4C, ATF3, BEX2, PSAT1, KITLG, FBXW4, RIT1, TBC1D15, PRDX5, CRBN,
SLC3A2, RNASE1, POLR1E, TNIP1, GRPEL2, HRK, VHL, STX3, TSC22D3, EIF2S3B, SERPINF2, PLPP2, NEU1, TMEM192, BMF, PIGR, ZNF394, ING4, LAMTOR4, NAMPT, NECAP1, MBTD1, CEMIP2, ANP32A, IGFBP3,
LYPD6B, PCK2, PANX2, GTF2B, SSR2, SNTB1, ZBTB21, ZNF160, APLF, KCNF1, CCPG1, BTF3, MAP1LC3B2, BCAT1, WTIP, RDH10, EPB41L5, DAPK1, BRI3, BUD31, SLC1A4, TSEN15, TTLL1, CRYL1, BLTP3A,
BCL2L13, AIFM2, GCLC, SEL1L3, COPB1, CTSF, FAM107B, TUBE1, RSL24D1, CNDP2, ARHGAP20, GATM, DDX49, ASF1A, COA5, SPIRE1, SERP1, CTSH, CAT, ANP32B, ZNF133, PGPEP1, TFRC, ADGRF1, EPS8,
RPL30, AZGP1, PSME1, PIK3AP1, RNF41, AIG1, DACT2, POLR2F, BACE2, RASEF, SELENOK, MRPS18B, ANKRA2, ZCWPW1, EFNA1, TTC39B, BNIP3, RRAGD, MBP, MCCC1, EIF2S3, GPX8, SH2D4A, SLU7, PIR,
CYB5D2, ABCG2, CHAC1, ULK4, CA11, TCP11L2, BPNT1, TSPAN31, PYROXD1, KIF21B, PRDX1, BMP3, KLF15, TXNRD1, SLC40A1, ANO6, EPB41, TM6SF1, ADAM9, VWA5A, AGA, ALDH1A1, BTF3L4, CLDN7, PXK,
RETREG2, HLA-DRA, TOMM7, ZNF135, HBP1, BOD1, WDR83OS, SLC5A1, PPM1H, CREG1, OSER1, ANKRD13A, LBH, ZMAT5, SUMF1, TRAK2, CALCOCO2, FYN, TMEM230, MIA2, AKTIP, GULP1, MYCL, CBS, GPT2,
ADHFE1, CD99L2, HSPA5, SH3BGRL2, TOP1MT, MKRN1, ALDH3A2, MED18, PAQR4, RPL23A, DNASE2, SESN2, VPS41, FRAT2, CLDN20, APOL6, CNPY3, ZNF766, RETREG1, DNAJB4, TMEM9, GRB10, AIF1L, LRRN1, MGAM,
PHEX, EIF4EBP1, ETS2, CDC14B, TRIM16, NQO1, ZNF680, CBX7, VLDLR, MTRNR2L6, TMEM45B, A2ML1, XPOT, NOP53, KIAA1143, DOCK11, SQSTM1, MTHFD2, SULF1, SLC6A16, C1S, DDIT3, ZNF84, TSPAN15, ZFAND1,
LHFPL6, PELI2, NACA, ZNF263, DTX4, SUCNR1, VIPR2, RCN1, TGFB2, SHMT2, ATP6V0A4, SLC7A2, FNIP1, ACKR3, EIF2S2, TMEM101, DGCR6, MR1, DDR2, CHMP1B, CLIC4, KCNK15, ANKMY2, PSMB2, EIF3E,
TRIB3, YPEL5, FGFR2, MSRB1, COXFA4L2, TMEM50B, ERP29, CLCN3, RHBDL1, ULBP1, MPPED2, CREBRF, MED6, HMOX1, TMEM106B, MTHFD1L, NPC2, PYCR1, OSBPL1A, ZNF559, EPHX1, LANCL1, MYLIP, SPSB1, ACOT13,
GOLGA7, FNIP2, PHPT1, MS4A8, FBXO34, ADH1C, KRT15, KLHL24, ZNHIT3, TBC1D16, ABHD4, PFN2, HMGB3, PRPF19, ABHD14B, ZNF845, SEPHS1, GPNMB, GK, CPT1A, GSR, TBL1X, MXI1, DKK3, TRPM7,
TMEM267, OCA2, TCEA3, FOLR1, GUCY1A2, TRPC1, ITPR1, RORA, ADCY9, NCOA7, TMEM150C, EIF1, YPEL2, FMO1, LYN, SLC19A2, SLC6A9, ASS1, UTP14C, GLDN, LAMTOR5, SLC7A11, TNFSF15, CPE, SLC31A1,
EFEMP1, DLK2, CEP68, ALDH3A1, RPS6KA2, GPC3, SAP30L, DENND5A, RPS27, PCBP2, ZNF268, PSPC1, SLC25A38, DCAF11, CD24, PRKAG2, EMC3, AMFR, ANXA3, PHGDH, FBXO32, BEND6, HAX1, TOMM20, TUBA4B,
ALDH2, FAM32A, CNTNAP2, GALNT13, EIF3M, ALDH9A1, IMPA2, KLHDC2, BLVRB, ACAA2, NUCB2, DHRS3, DCUN1D4, FTL, RHBDD1, PCGF5, TTC9, ZNF844, SLC1A5, TRIM16L, C1R, EIF3L, COX7A2L, BACH1, MAP1LC3B,
FUT3, IGFBP5, ZNF480, SEC63, SLC25A20, DHRS7, GPRASP2, BCAS1, TALDO1, LPGAT1, ATF4, PEX11A, SPART, LPIN2, RAB3B, SF3B5, ALDH1L2, HERPUD1, MACROD2, ZC3H12C, LY96, LGALS3, KIAA0232, CNGB1, GDF15,
ABCG1, NUPR1, LSAMP, JDP2, CLIP4, ABLIM1, GYPC, TMEM18, SH3GL3, CD74, MTRNR2L8, ACADSB, SLC20A2, SERPINF1, ZNF229, ABCA1, PMAIP1, GABARAPL1, NAA20, BSPRY, STX7, HTATIP2, RNASEL, HLA-B, CAVIN2,
AKR1C1, LOC102724560, ZFAND5, STC2, ADH1B, MKX, CRIM1, CEBPG, SINHCAF, TIMM44, NFKBIA, JTB, RIMS1, N4BP2L2, KIAA0513

Set: 500 genes down-regulated by SARS-CoV-2 in human Nasal Epithelial Cells cells at 24 hpi from GSE162131
Study: GSE162131
